Organism: Homo sapiens
Source: Alliance of Genome Resources disease annotations
Evidence codes: IAGP association of genotype and phenotype

Associated genes (1):
- ZMPSTE24 (zinc metallopeptidase STE24): implicated, IAGP

Disease: restrictive dermopathy 1
A restrictive dermopathy that has material basis in homozygous or compound heterozygous mutation in the ZMPSTE24 gene on chromosome 1p34.
Identifier: DOID:0070369
Synonyms: lethal restrictive dermopathy 1; RSDM1
Parent terms: is a autosomal recessive disease; is a restrictive dermopathy
